Organism: Rattus norvegicus
Source: miRDB v6.0
Method: targets predicted by MirTarget, scored from 50 to 100; a score above 80 is most likely real

Predicted targets, score 80 to 90 (47):
Cep112, Golph3, Zbtb6, Kctd8, Lum, Glyatl1, Zdhhc21, Ndufs1, Cdk19, Ywhag, Mycn, Cep57, Fam135a, Phf13, Zfp518a, Zfp410, Park7, Npy5r, Pik3ca, Znrf2, Olr1, Hif1a, Tsc22d2, Zfp68, Cth,
Ankrd12, Cul4b, Ptpre, Fosl1, Ppm1l, Nfyb, Usp25, Ipo7, F8, Meis2, Elavl4, Rims2, Gucy1b1, Lhx6, Smim26, Gria4, Hectd2, 2010106E10Rikl, Rfx7, Naa50, Eef1e1, Plekha5

Predicted targets, score 90 to 100 (19):
Ankrd6, Cep95, Cyrib, Eif5a2, Galnt11, Klf11, Klhl28, Kmt2e, Mettl9, Myof, Nucks1, Pter, Tank, Tmem243, Tmtc3, Tnrc6b, Trappc2b, Ube2v2, Ubr7

microRNA: rno-miR-322-3p
